Transcription factor: ZNF253 (zinc finger protein 253)
Species: Homo sapiens
Database: ChEA3 tissue library, lung
Content: genes co-expressed with the factor in samples of this tissue

Co-expressed genes (300):
ZNF430, ZNF44, FBXO40, ZNF649, SLC13A4, RP11-124L9.2, CIBAR1P2, CALM2P2, TMEM236, SPRYD4, SULT2A1, DFFB, SETDB2, GPR155, ZNF681, RP11-444E17.6, SYNPO2L, RP4-701O16.5, ZNF714, RP11-90H3.2, ZNF396, COX18, METTL2B, ZNF506, SPATA31C1,
RPS19P3, RP11-364B6.2, ZNF708, ZNF589, IHO1, MED17, ANAPC1P1, SLC27A5, ITGB1BP1, GABPB2, RP11-65E22.2, ZNF568, ZNF799, CTD-2554C21.2, CTB-47B11.1, ZNF602P, ZNF726, ZNF431, RP11-455G16.1, ZNF738, AC005176.2, THAP6, RPL5P22, CTD-2026D20.3, DGKA,
HMGB1P20, CBX3P9, HMGB1P5, CTD-3105H18.14, AACS, ZNF785, HMGN2P46, CIAO3, ZNF549, HSP90AB2P, CDH7, PIPSL, RP11-169L17.3, MPP4, TMEM213, RPS4XP5, SEPTIN7P2, BCLAF3, TMC2, TRPV3, MORN3, ZNF788P, SAG, HMGB1P11, ZNF43,
DRAXIN, HYKK, ZNF813, ZNF383, AP006285.1, AP006285.2, PDCD6IPP2, PFN1P1, AKR1D1, RP11-700P18.2, ZNF141, ABCG5, TSEN2, FITM2, CTC-559E9.6, RDH13, RP11-568K15.1, ZNF432, PRORSD1P, NDUFA7, ZNF675, PAPOLG, CLCN2, ZNF347, LINS1,
RP11-172F4.2, TTF2, ZNF844, RPL23P2, RPL5P5, CKS1BP3, MTND4P30, AC104306.1, NSUN3, RP11-552F3.12, USP33, ZNF677, RP11-507M3.1, RAD9B, GFOD2, ZFP82, RP11-331G2.6, MPV17L, HAMP, SKINT1L, SRGAP3, LRIG2, ZNF571, AGO3, NMT2,
CYB5R2, G2E3, ZNF766, ZNF606, RASGRP3, CHTOP, ZNF7, PDE6A, ZKSCAN3, RFXAP, TBC1D3I, ZNF665, WRAP73, XPNPEP3, RP11-307A17.2, ZNF264, RP11-425L10.1, PRDM14, ZNF737, RP11-691N7.6, ZSCAN2, RPS6KA5, ZNF562, SEPTIN7P7, CATSPERG,
FBXW12, CHST12, MYT1L, TFDP2, FAM221A, RP11-198M15.1, UBOX5, PCF11, LRTM2, SLC35D1, ZBTB37, DYDC1, ASPA, ZNF441, CRYBB2P1, ZNF283, WBP11P1, HS3ST3A1, ZNF793, ISLR2, SLFN12L, ZNF611, VENTXP4, CMB9-22P13.1, ZNF790,
ZNF493, ANGEL2, ZNF91, ADH4, SNIP1, YWHAQP5, CA14, HNRNPA3P5, ZNF486, ARHGAP28, FRRS1L, ZNF765, CFAP54, ZNF525, ZNF8, CCDC107, FLJ42102, ZNF555, SHPRH, NSMCE1, LRRC57, ZNF529, SP140L, ZNF429, FEM1A,
ZNF626, GSTM5, PLA2G2C, ZFP42, GTPBP10, RAD51D, RSBN1, MBD5, ZNF426, ZNF713, FOXP3, ZNF826P, AL354828.2, ZNF519, TRIM56, SAR1B, ZNF257, NUGGC, MGAT4C, ZNF615, GALR1, SLC24A5, RPL5P29, KLRD1, THUMPD1,
HELB, LRCH3, ZNF124, RHOG, CYP20A1, AGXT, PCDHGA6, SLC35E3, IFT22, ZBTB8B, CUBN, ZNF667, REV3L, PIAS2, PPIP5K2, POC1B, ZNF585A, GNRHR2, PUS7L, DBT, SNX31, SUGT1, STRC, CTD-2245F17.3, CYB5R5,
GRAMD4P3, ESCO1, TTC39B, MED28, ZBTB25, RNF115, EI24, SPDYE11, NPAT, TCTN2, CA5A, ACSF3, CA5B, MMS22L, USF3, LAMB4, VN1R1, TBCK, SMYD4, ZNF440, RBM43, NIBAN3, INSL6, ZNF225, GPATCH4,
NAPG, EEF1A1P13, RP4-800G7.2, ZNF235, EYS, TIAM2, SSBP2, TCAF2, PRKAR2A, CLN3, SPDYE9, WNK3, MAU2, MYLK3, ORC4, ACBD7, PIK3C3, ATRNL1, PARP15, ODF2L, RRN3P1, ARMC10, ZNF776, AC073333.1, CTC-281F24.3
